Organism: Rattus norvegicus
Source: TFLink, small- and large-scale evidence (part 3 of 3)

Targets, continued:
Dynlrb2, Pdcd10, Bdh2, Aars2, Coro1b, P2rx7, Dbi, Sh3yl1, Manbal, Lsm12, Mfsd13b, Rimoc1, Mucl3, Vat1, Rplp0, Sec22b, Ube2j2, Cplane2, Tcea1, Alkbh4, Mmd, Ice2, Rapgef3, Vps35l, Sec23b,
Sgta, Pyroxd1, Cops7a, Plpp7, Rbck1, Prpf6, Alg13, Mtor, Rpl31, Slc36a1, Eif1ax, Psmc3, Ndufa3, Vps26b, Dgcr8, Ifngr1, Cwc15, Hnrnpul1, Treml4, Zfp386, Coq2, Dcaf8, Dvl1, Rab28, Shmt2,
Tubb5, Tpr, Adap1, Sult4a1, Stx16, Pfas, Sik1, Ppib, Dynlt2b, Rpl7l1, Atrx, Myzap, Snip1, Sspn, Insig2, Clpp, Cln6, Actr3, Ss18, Zfp608, Slc35d1, Gsc2, Tacc1, Eef1g, Vtn,
Mex3d, Napg, Gfra2, Heg1, Pskh1, Polr2f, Kif5c, Rint1, Ska3, Gli1, Bbs10, Or8w1b, Tbc1d20, Bet1, Esco2, Snx2, Ppp1ca, Anapc16, Psmb1, Kif4a, Ptx4, Ocln, Gstz1, Tmem198, Rad54l,
Eef2kmt, Khsrp, Riok1, Iqch, Iftap, Tmbim4, Odad2, Ss18l1, Pcbp4, Ddx18, Magt1, Galnt17, Prpsap2, Itsn2, Naa38, Efr3a, Znf740, Papss1, Camta2, Mob1a, Cfap298, Ddx25, Prepl, Naf1, Zmym6,
Picalm, Reg1, Socs4, Txnrd2, Dnm3, Mrpl17, Ergic3, Btbd3, Cacfd1, Zfp398, Lrwd1, Sirt6, Pgap1, Cyp4f17, Cox16, Serpini1, Kdm8, Cbfb, Kif11, Fnip2, Asap2, Scnn1g, Enpp6, Farp2, Ttc39c,
Sugt1, Ak2, Dnajb1, Tle3, Ncstn, Fam53b, Ap3s2, Ddost, Ywhaz, Guk1, Gadd45a, Usp19, Chrnb2, Usp1, Chst15, Ereg, Inip, Ier5, Mterf1, Rnf4, Lamtor1, Pdia6, Acsl1, Nudc, Rtn4ip1,
Yae1, Orc2, Fkbp15, Arnt2, Parp2, Arrdc4, Hltf, Mfsd12, Ercc2, Lca5, Tmem200a, Trim34, Yipf1, Slc35b4, Shc4, Sdha, Clk3, Phax, Gvin1, Gtf2h2, Exoc2, C8h15orf61, Ppp1r12c, Cct8, Zfp707l1,
Snrpa1, Ogt, Rnf126, Map2k2, Hist3h2ba, Prl3a1, Tmem185a, B3galnt1, Tent5c, Tmem43, Hormad1, Ints2, Gosr2, Zfp655, Gemin6, Tmem52, Dgat1, Gpc1, Rasip1, Clpx, Pnpla8, Atp5mc1, Cfap184, Stk32c, Zc3h3,
Radil, Tesk2, Npc2, Sult5a1, Slc1a2, Dipk1b, Tpx2, Cdc50a, Uimc1, Spata2, Nudcd3, Acsf3, Fam43a, Mag, Setd5, Zswim4, Mthfd2l, Jph1, Bnip2, Rtn4rl2, Cdk1, Plagl2, Ppil6, Usp48, Cebpz,
Hnrnpa3, Bms1, Mobp, Nadk, Phldb2, Slc25a10, Ogg1, Commd10, Pabpc4, Susd3, Klf10, Ahnak, Ntaq1, Ankrd29, Hagh, Tstd2, Gsk3a, Cby1, Mcrip2, Dnajc1, Tmed10, Spc25, Cul7, Snn, Mpi,
Fam91a1, Nle1, Snx29, Gorasp1, Zfr, Parva, Prlr, Nebl, Ing5, Slc25a44, Bud23, Rpl27, Clvs2, Plekhm3, Lrrk2, Exd1, Scg2, Atox1, Nf2, Tor1a, Atg10, Acad8, Lhx4, Ccdc71l, Pcca,
Bag4, Dock3, Gjc2, Mto1, Vamp4, Cyb5r3, Fam222a, Nxn, Flot1, H2bc27, Utp6, Snrk, Ppp1r15b, Dcaf10, Znrd1as1, H2ac4, Rev1, Cnih4, Uhrf2, Stam2, Aars1, LOC500350, Txnrd1, Tcaim, Wdfy2,
Slc35b1, Pxmp2, Psmc2, Xpa, Jmjd7, Plod3, Sec23ip, Rpl23a, Nek9, Tmem267, Actn2, Usp36, Mat2a, Ebf1, Mppe1, Trim59, Spryd3, Nup50, Sh3pxd2b, Gkap1, Mks1, Rere, Sgo2, Dgat2, Fuz,
Mnat1, Mrps11, Marchf2, Rps5, Hcn2, Ackr3, Rpl18a, Aip, Smad7, Lrp12, Kiz, Retreg3, Otud1, Plscr3, Mybbp1a, Bcas2, Rgs4, Pgrmc2, Cntn1, Ino80e, Mrpl16, Lmbrd2, Mmp7, Hook2, Rfc3,
Wfdc3, Hoxd1, Mmp15, Etv1, Git2, Mrpl58, Zfp143, Abtb1, Col13a1, Txn2, Pde4b, Bpnt1, Vps13d, Ankrd50, Ubiad1, Snai2, Ttll7, Fbxw8, Gamt, Fabp1, Dars1, Arhgap17, Eno4, Jade1, Dhx32,
Tubgcp4, S100a3, Wnt5a, Sbf1, Tmx1, Man2b2, Snrnp200, Erich1, Mipep, Pofut1, Spns1, Aifm2, Myo10, Cdc45, Tmem203, Slc39a8, Sprr1b, Sipa1l1, Sos1, Parg, Mterf4, Slk, Osbpl1a, Ddx50, Naa35,
Tmprss5, Gdpd1, Eloc, Pik3c2a, Apool, Spry1, Fam174a, Ufsp1, Wdr41, Park7, Sac3d1, Pgm2l1, Nmd3, Ski, St7l, Gnai2, Cmc4, Ndfip1, Tmem212, Zfp428, Pnkd, Snx27, Ltv1, Atxn2l, Ift70b,
Znhit2, Tmem132a, Dcaf4, Hexb, Mre11, Ndufaf3, Slc51b, Kbtbd2, Mapk6, Dtl, Lrrc4c, Otop2, St13, Nkap, Tnfrsf21, Ndufa5, Atf6, Txndc12, Nphp1, Washc2c, Or5p69b, Sox9, Anp32b, Il1rap, Borcs7,
Dnaaf3, Gnb1l, Polr1f, Epcam, Phka1, Hace1, Usp47, Ociad1, Nol6, Zfp26, Tox4, Sox11, Ccnf, Ccm2, Rabl2, Cdk2ap2, Ap4e1, Rnaseh2a, Gnai1, Gga2, Cp, Gjb6, Cep120, Sart1, Zdhhc8,
Mphosph8, Brsk1, Fnta, Zdhhc24, Mocs1, Znhit3, Rpf2, Dgkq, Necap1, Ddx24, Zbed3, Kif13a, Dmtf1, Smim15, Casc3, Ap5s1, Pcnx3, Psmb4, Nfrkb, Cep15, Ggps1, Ccng2, Mrpl32, Spcs2, Afap1l2,
Polr2j, Golim4, Cdk19, Vangl1, Crispld2, Spindoc, Lin7c, Ccdc174, Crem, Abcd4, Rab2a, Atp5mc3, C2cd5, Mrpl14, Tmub2, Eef2, Glmp, Josd2, Steap2, Fmc1, Ankle2, Slc4a7, Pdcd11, Ubqln2, Plec,
Prr7, Hacl1, Atp5mg, Sdhaf3, Spryd4, Srxn1, Ribc1, Prkca, Grk5, C10h5orf15, Hectd1, Fxyd6, Dynll1, Sp4, Ciao1, Akr1c13, Crnkl1, Kansl3, Prdm15, Epha3, Zfp574, Flywch1, Adnp, Lsm1, Creb3,
Tbc1d22a, Kars1, Rnf38, Snx19, Adipor1, Brms1l, Aimp1, Gba2, Supt7l, Tfam, Paip1, Dars2, S100pbp, Frs2, Armcx6, Ofd1, Dnajb2, Ankrd35, Tspan17, Aamp, Elob, Pcdha10, Itpkc, Acp2, Gabarap,
Dot1l, Dtnbp1, Lap3, Or5w12, Adam23, Psme1, Tmem107, Apaf1, Slc50a1, G6pc3, Thap2, Pdxkl1, Rab11fip5, C4h2orf42, Mars1, Vps33b, Slc39a7, Aspa, Vldlr, Gosr1, Tspan12, Mettl17, Kdm4c, Grik5, Usp53,
Lrrc46, Naxd, Snx13, Tmem243, Ppif, Rab34, Smg7, Kcnj16, St7, Gan, Cds2, Etv3, Mlxip, Fbxo9, Iws1, Ints13, Coa7, Elof1, Eif3f, Fbxo42, Ptrh1, Pxmp4, Lamp2, Rela, Sec24a,
Fah, Rrp7a, Fcgr2a, Ghdc, Synj1, LOC100363782, Cpsf3, H2ac21, Yars2, Gpatch1, Fancb, Smarcd2, Cldnd1, Foxg1, Klhdc7b, Rbm34, RGD1306397_predicted, Nek2l1, Herc1, Lcmt2, Tprn, Cep350, Isca2, Mccc2, Pofut2,
Gcdh, Tram2, Smcr8, Dpysl5, Fam168a, Wdr82, Rbm6, Net1, Lmo1, Ube3a, Pinx1, Cdca2, Pik3ip1, Usf3, Arhgap11a, Dolpp1, Chmp4b, Mettl26, Bicd2, Oma1, Pfdn5, Washc3, Mapk1, Magohb, Higd2a,
Tmx4, Mdk, Nr1i2, Slc15a4, Mmp16, Scyl2, Gpn2, Slc26a9, Ndufs2, Mx2, Man2a1, Fastkd1, Usp6nl, Arid3a, Dlg2, Trim39, Phospho1, Htr2b, Srsf6, Rttn, Mycbp2, Arhgap35, Slc1a1, Slc16a13, Rufy1,
Stard3, mt-Cytb, C5h1orf174, Mrpl48, Jakmip2, Kctd4, Mapre1, N4bp1, Pogk, Gtpbp2, Fads3, Naa20, Slc33a2, Tbcel, Lsmem2, Crtac1, Aarsd1, Selenof, Prpf31, Pot1, Tmem278, Prdm8, Zfp362, Ddhd1, Zfp703,
Sri, Gli4, Zmat1, Wbp2, Pdcl3, Dock5, Ankrd49, Pnpla6, Ywhaq, Mzt2, Dnajc21, Cops7b, Klhdc1, Mymk, Pcdha12, Samd4b, Tas2r117, Homer1, Galk2, Hsd17b14, Lyrm4, Pex39, Vmac, Sall1, Specc1,
Mtus1, Ranbp17, Tada1, Cthrc1, Fam177a1, Sv2c, Haspin, Xtbd1, Scfd1, Metrnl, Lrrc27, Hsdl2, Tmem18, Kcnrg, Exoc6b, Tecpr1, Bmyc, Nthl1, Cct6b, Vsir, Ddx27, Micu3, Adamts20, Lzts1, Cox6b1,
Hdhd2, Lsm14b, Parm1, Cep131, Efcab11, Tlcd1, Leprotl1, Oacyl, Pik3c3, Med10, Dnase1l3, Smpd3, Lyzl1, F8, Slc25a38, Synm, Abcg2, Tsacc, Rap1gds1, Tmbim1, Ubox5, Me2, Tex2, Tti2, Tmem229a,
Cox5b, Prdm9, Mrpl18, Jup, Mvp, Rpl28, Tnip1, Brwd3, Zeb1, Pygl, Phtf2, Map4k5, Man2a2, Ddx19a, Mex3a, Med30, Or52e15, Utp18, Rbmx2, Dcps, Tgfa, Anks4b, Cc2d1a, Apod, Serinc5,
Gzf1, Ube2d3, Phf20l1, Hbp1, Ect2, Gne, Czib, Galnt7, Vom1r97, Hsp90b1, Wdfy3, Chd6, C15h14orf93, Med20, Akap17a, Anks6, Rab11a, Ndufb2, Kmt2e, Dxo, Anapc11, Cert1, Nufip2, Raf1, Trim37,
Dlst, Ccdc9b, Ptges2, Nek6, Rwdd4, Pias1, Mark2, Drc2, Tssk6, Gadd45gip1, Dusp7, Tmem181, Zgpat, Stat3, Usp31, Zcchc4, Myo9b, Glrx3, Odad3, Jkamp, Nexn, Dnaaf10, Cnpy2, Wdr74, Hic2,
Bloc1s4, Gemin4, Prim1, Gripap1, Marchf8, Grid1, Ints10, Dph1, Aspscr1, Mpz, Ajuba, Ap5b1, Dhx33, Dhrs7, Nprl3, Nudt10, C3h11orf96, Msrb1, Ndc80, Pwp2, Fam228b, Ncaph2, Cd164, Slc26a2, Prr3,
Spred1, Tpp1, Mea1, Gid8, Limd2, Lilrc2, Zc3h14, Rplp1, Relch, Samtor, Plcg1, Gpr19, Wnt2b, Clk4, Zc4h2, Ccdc181, Etnk1, Dact3, Hycc1, Arhgef39, Zpbp2, Dnajb11, Tigar, Rp2, Kif23,
Klhl25, Tex261, Tada2a, Emx2, Mxd1, Snap91, Ankub1, Grpel2, Lonrf1, Sinhcaf, Gng5, Prima1, Zmynd12, Thrap3, Tmem270, Arl6, Kdm5a, Cops9, Krt80, Cks1b, Has2, Uchl1, Mmgt1, Rtn4r, Tusc2,
Abce1, Ctcf, Foxred1, Satb2, Dad1, Bltp1, Taf6, Etfb, Ptcd1, Tcp11l1, Polr3e, Htra2, Zdhhc2, Nmrk1, C5h9orf43, Zfp358, Tln1, Dclk2, Prune1, Ide, Chst14, Wdr48, Tceal7, Syngr4, Itprid2,
Sec63, Rabggta, Ca14, Det1, Pak4, Senp6, Bcl2l2, Tmem129, Mpc2, Stard10, Hmgn3, Chst10, Dennd6a, Fga, Usp11, Ppil4, Trim27, Zfp90, Dzip1l, Dnajb13, Kcnj10, Pou3f3, Kpna4, Nphp3, Vdac3,
Polr2g, Csta, Ccnd1, Set, Grap2, Dusp16, Mefv, Wdr53, Hspa4l, Scrn3, Slx9, Dnm2, Usp8, Slc35e4, Rpl10, Mcrip1, Atp2a2, Fgl2, Vars2, Sap18-ps1, Selenot, Cpsf6, Smtn, Zfp597, Ublcp1,
Fhip1b, Mrpl11, Cds1, Map2k7, Etv5, Thg1l, Nlrp4al1, Tango6, Kctd13, Matr3, Dlg4, Cbl, Gtf3c6, Egfl8, Metap1d, Slc31a2, Retreg1, Lmtk2, Parl, Cdt1, Or2g25, Slc66a3, Gtf2a1, Emc2, Chtop,
Rtcb, Marcks, Casd1, Tango2, Itih1, Cenpn, Zfp367, Ctag2l1, Spdl1, Srcin1, Cep89, Amer2, Dtx2, Nrdc, Zfp157, Kcnc1, Chrdl2, Zfp61, Mfsd8, Dync2h1, Cfap410, Thap4, Taldo1, Spata31d1c, Foxo4,
Rarb, Grina, Hs3st1, Atf4, Dgke, Ubr7, Ngdn, Prtfdc1, Epb41l1, Zfp704, Armc6, Pigx, Add3, Dop1a, Zfp212, Ddx10, Stag1, Rabl3, Mpdz, Hs3st3b1, Kif2c, C10h16orf90, Oard1, Sdad1, Vps37a,
Kifap3, Rnft2, Zpr1, Pex6, Gak, Pecr, Mblac1, Ifnar1, Ambra1, Chmp7, Nup205, Tmem184b, Arhgef12, Top3b, Brix1, Ywhah, Gphra, Ywhab, Hip1, Narf, Ift46, Pc, Apba1, Ppp1r1c, Ca6,
Abcb9, Tax1bp3, Zfand2a, Suclg2, Cars1, Zbtb46, Lrch1, En1, Polr2e, Cry1, Tada2b, Tjp3, Hps5, Slc38a7, Rnf41, Por, Pacc1, Igbp1, Prpf19, Zdhhc7, G3bp1, Wrnip1, Btg2, Anks1b, Dctn3,
Ndufa10, Pcyox1l, Mtif3, Hmox1, Sesn1, Rara, Nusap1, Arrb2, Alg9, Slc68a1, Asb13, Epb41l4b, Pi4ka, Herc3, Rbm26, Snu13, Fabp5, Zbtb48, Kif21b, Zfp84, Cinp, Nfasc, Mtnd1, Commd8, Hist1h2bh,
Ctnnbl1, Srpra, App, Stard7, Sav1, Ccne2, Snx12, Srgap3, Spg11, Mrpl20, Xrcc6, Wdr45, Slmap, Ppme1, Dusp23, Abhd2, Cplx2, Ech1, Rdh11, Rps6ka3, Prmt7, Prdx6, Get4, Arhgap18, Pick1,
Clasp2, Hacd2, Dyrk2, Or55b4, Tmem121, Socs2, Abcf3, Dusp15, Sf3b3, Ptma, Rbm10, Exog, Ogfod2, Ankrd42, Dennd2b, Ankrd6, Gfod1, Fn3krp, Ttc13, Cd276, Rpl14, Cdkal1, Uba3, Ndufs4, Os9,
Ccdc137, Cotl1, Fkbp2, Pcdhgc3, Safb2, Utp25, Olr726, Rbm4b, Dcbld1, Sertad1, Ppox, Nelfcd, Zfp688, Mrpl23, Pofut3, Eprs1, Top2a, Trib1, Enpp5, Cdk10, Mrpl40, Pkia, Zbtb7b, Elp2, Fggy,
Spink8, Itgb3, Drc8, Zbtb21, Slc25a16, Dhx38, Ocel1, Rell2, Itga10, Spata7, Sap30bp, Glyatl1, Gria2, Polr1b, Poc1b, Rbak, Xrcc2, LOC100362109, Tp53, Thumpd3, Fam219a, Cycs, Jam3, Son, Galnt10,
Iqcb1, Chd7, Atp6v1h, Ephx2, Snrnp48, Mon2, Gdi2, Rad17, Man1a2, Zc2hc1c, Rps10, Phgdh, Gpatch11, Ccdc92, Arl10, Gtpbp10, Fig4, Pbld1, Mob4, Atp5if1, Cd47, Hnrnpul2, Arhgap1, Arf6, Rasa1,
Nprl2, St3gal3, Nptn, Bltp2, Ska1, Cdin1, Lyrm2, Ube2l3, Ccdc160, Ripor1, Bmpr2, Rpl4, Akt3, Actr6, Mms22l, Gna11, Cttnbp2, Slc2a13, Etfdh, Fam204a, Vangl2, Rnf115, Pkm, Serac1, Noct,
Zfp280d, Hipk3, Rasa4, Rgsl1, Oxld1, Ddit4l, Nop56, Cntd1, Cables1, Ythdf3, Cnnm3, Trim11, Lbh, Dcaf17, Chd4, Pelo, Klhl42, Cdc37, Zfp13, Haus7, Atxn1l, Esrrb, Cndp2, Lrrc41, Dpysl2,
Irs1, Mtrf1, Trim23, Nedd1, Ppp3r1, Shroom2, Ppip5k2, Cnot8, Usf1, Sh3gl3, Slc35a5, Gde1, Fam111a, Arfgef1, Ttc21a, Sec11a, Pla2g2e, Psme2, Cnnm4, Nras, Lrrtm3, Trmt11, Pgam5, Spag11, Cab39l,
Cnot7, Rpusd1, Nacad, LOC680222, Abca14, Dpy19l3, Psmg1, Klf15, Cmtm6, Wdcp, Or4e1, Cep295, Nudcd2, Pea15, Arnt, Ccdc159, Rps27a, Wdfy1, Gstcd, Spetex-2F, Grpel1, Bad, Ndufv3, Traf7, Itm2b,
Zfp94l1, Slc25a30, Osbpl9, Bysl, Eif1ad, Pdcd4, Paxx, Rpain, Crtc1, Mrpl37, Mrpl24, Pdk2, Sncaip, Dvl3, Csgalnact2, Acaa1a, Dennd11, Cd2ap, Rims1, Pcdha6, Utp15, Trim41, Col27a1, Lrguk, Alcam,
C19h16orf46, Rbm43, Vmp1, Topbp1, Rps6kb1, Cacnb3, Cybc1, Gopc, Plk2, Tacc2, Krtap13, Rasa2, Nkd2, Kctd10, Bpgm, Gins3, Gas2l1, Ralgds, H4c2, Mex3b, Pced1a, Bhlhe40, Drg2, Zfp512b, Prr36,
Inpp5b, Rraga, Ppfibp1, Atad2, Msl1, Myt1, Ube2o, Micos13, Alg11, Rhpn1, Bcl7a, Wdr18, Itgav, Vom1r60, Ttc9b, Aagab, Chchd3, Ssbp4, Zfp106, Tbc1d8, Gpn3, Cnp, Nvl, Rab12, Pabpn1,
Limk2, Rps15, Fbxl3, Nfx1, Dnpep, Zfp35, Tdrd7, Elf3, Ttl, Eea1, Srp54a, Naxe, Clba1, Spink10, Tpmt, Ddr1, Eif3m, Slc35a1, Rps6kb2, Hemgn, Magi3, Bcan, Tmem209, C1qtnf4, Nipal1,
Srsf1, Odf2, Tram1l1, Baz1b, Mcm2, Tax1bp1, Atp13a2, Ccdc39, Derl1, Tp53rkb, Zfyve16, Plxna2, Mapk9, Ppp4r3b, Mia3, Faxc, Ldb1, Ndufa13, Klc1, Cry2, Exosc9, Retnla, C5h8orf34, Trip4, Kcnj15,
Aph1a, Kif18a, Lamtor5, Mcur1, Paqr8, Frmd8, Nck2, Mad2l1, Senp2, Sphk1, Tbc1d13, Rbm42, Tle6, Or4d6, Zbtb37, Ddx51, Arsa, Cdc42, Mocs3, Negr1, Cetn4, Sema6d, Samd4a, Rabep2, Tepsin,
Chmp6, Megf8, Dock8, Mst1r, Nceh1, Msantd4, Mrpl33, Flvcr1, Entrep3, Tsen2, Chac1, Tgfbrap1, Osbpl7, Slc2a1, Bud13, Wdr7, Gorasp2, Tm9sf1, Polr3a, Bsg, Ubald2, Sec14l1, Dync1li2, Mier3, Sowaha,
Rspry1, Lgals9, Mrps26, Wdr5b, Fchsd1, Capza2, Vamp1, Fyn, Ppp2r2a, Cdkn1b, Cdr2l, Tbc1d30, Cwf19l2, Chd2, Eid2, Dalrd3, Fzd1, Gnl3, Twf1, Qng1, Mef2d, Traip, Ankrd39, Nfkb2, Tmem169,
Ube2c, Exo5, Hars1, Pkn2, Hist1h2bo, Exosc8, P3h3, Uba52, Dffb, Extl1, Slc2a5, Pif1, Gadd45b, Cxxc1, Prkcsh, Cul3, Sin3b, Gpam, Zbtb49, Anapc10, Recql5, Ppp1r14b, Vhl, Lrrn3, Traf4,
Tut7, Ahdc1, Scn2a, Ruvbl2, Ppie, Rpe, Acbd3, Wipi2, Rhbg, Kcne4, Tmem201, Wac, Gins2, Mrps23, Tectb, Plekhb2, Btbd10, Washc5, Tmem170b, Mon1a, Ankhd1, Ufc1, Rsu1, Bhmt2, Serinc3,
Afap1, Gdap1, Ltf, Cdca5, Tmem100, Trim3, Ncapg2, Arsk, Exoc6, Sgf29, U2af1, Adck2, Tgds, Elovl1, Lamtor2, Ikzf5, Fbxo32, Sucla2, Acbd4, Atp6v0d1, Arl6ip5, Rexo1, Rhoj, Dmac1, Rpl7,
Faf2, Nifk, Rhoq, Dtymk, Cbll1, Shank3, Fam131b, Mtcl2, Ubl4a, Poll, Sec61a2, Gmps, Snrpg, Rit2, Sp1, Fbxo7, Hsd17b11, Myg1, Heyl, Atf6b, Bmp2, Bcat2, Gramd1c, Defb10, Slc5a7,
Lhpp, Pradc1, Nrip1, Glrb, Gabarapl2, Zbtb3, Afg2a, Ccdc92b, Tars2, Irf2bp2, Mrpl22, Prim2, Dnaaf1, Zscan26, Mtpn, Ncbp1, Sec61g, Spout1, Gpr37l1, Cenatac, Eno1, Ulk1, Ntn1, Gnai3, Dync1i2,
Rcn3, Ciao2b, Ormdl2, Cnksr2, C19h16orf86, Ncmap, Spcs1, Sf3b5, S100a7l2, Hira, Ccdc90b, Rft1, Usp9x, Idh2, Plekha3, Atp5me, P4ha1, Coro2a, Epc1, Sec31a, Dhx9, Tnfsf13b, Retreg2, Pcmt1, Zbtb24,
Marveld1, Ccdc154, Chd1, Kcnj6, Slc25a1, Kcnh5, Crkl, Hipk1, Slc30a4, Gtf2f2, Btbd6, Psmc4, Arhgef2, Uso1, Atg101, Rundc1, Ehmt1, Naa10, Prkra, Mrpl13, C20h6orf136, Eif4a3, Hspa5, Siae, Kcnj2,
Sar1a, Pfn4, Anapc5, Clstn2, Gimap7, Jrkl, Tbx6, Stk4, Tbc1d23, Cfl1, Cd2bp2, Eif6, Ipo5, Rdh13, Ppp2r5b, Zfp748-ps1, RT1-A1, Cope, Cpt1c, Ap1b1, Prkrip1, Psmd13, Mtfr1l, Sycn, Psmd12,
Pum1, Ilk, Caprin1, Polr3gl, Suz12, Glcci1, Six5, Slc23a1, Slc22a12, Fbh1, Fam76b, Dpp8, Pla2g12a, Hmces, Got2, Hes1, Terf2, Kcnc3, Ubn2, Nbn, Guf1, Them4, Arhgap12, Cdh15, Dus3l,
Ttc33, Prelid1, Ndufv2, Fcgr2al1, Tanc1, Rae1, Pspc1, Oscp1, Epn1, C19h1orf198, Zup1, Pcyt1b, Dlec1, Trappc1, Ak3, Pdzd11, Amn1, Ercc5, Myrf, Svip, Nelfb, Ddx39a, Spryd7, Cep55, Aldh6a1,
Shisa4, Lrrc24, Rpl5, Nt5dc3, Etfa, Ubr2, Tex22, Zfx, Psmc1, Rps12l4, Ccdc25, Plp1, Lrit1, Ndufa8, Btg3, Hecw2, Tprg1l, Slc30a1, Dtx3, Emilin3, Med26, Stat1, Klc2, Imp4, Prkar2a,
Ccdc12, Fzd3, Slc25a29, Tom1, Bmf, Npepps, Pcyox1, Znrf1, Tubb2b, Slc10a3, Utp14a, Ube2e1, Ppard, Rnf214, Tmem268, Psen1, Capn7, Hnrnpf, Endov, C4h2orf68, Tmem185b, Eif2s3y, Ndufaf7, Smc1a, Accs,
Adam17, Rpp21, Atxn7l1, Fan1, Ddias, Gcat, Gcn1, Pwp1, Trappc14, Fam3c, Col5a1, Trim45, Ciao2a, Nr1d1, Dll1, Tsc22d3, Optn, Ttll13, Anapc1, Atp1a2, Cbr4, Ttk, Slc1a4, Xpot, Timcc,
Dnajc25, Peli3, Commd6, Arfip1, Mrm1, Nlgn2, Lrrc1, Dennd6b, Donson, Ppp1r15a, Nmnat1, Gabpb1, Taf5, Lvrn, Slbp, Acap3, Rcn2, Zfp41, Kat6a, Shox2, Xrcc1, Pcid2, Kif3b, Ndufc2, Men1,
Ankrd40, Mettl14, Dock6, Psmd6, Rgl2, Abhd5, Col11a2, Cactin, Racgap1, Ehd2, Dnajc14, Lars1, Vwa8, Ppp1r3c, Strn3, Zkscan4, Syngap1, Zfp91, Zc3h18, Ddb1, Rpap3, Tdg, Prpf3, Taar7e, Gpsm2,
Cwc22, Sdc2, Nipsnap2, Actl6b, Rnase4, Dcaf11, Trnau1ap, Xkr4, Rom1, Gprc5b, Pim1, Dnttip2, Spats1, Gna12, Slu7, Ppm1j, Agbl2, Sf3a2, Pcyt1a, Rab2b, Zfc3h1, Dcaf5, Psmb3, Kdm4a, Acot9,
Gpx4, Zfp11, Stk11ip, Ankh, Pcdha4, Chpf2, Ppp1r16b, Wdr24, Fbxw2, Api5, Uckl1, Rhobtb2, Psmb6, Msantd5, Shpk, Wdr83, Cipc, Brca1, Dpf2, Cep57, Lrrc56, Fam13a, Babam1, Pink1, Rbm4,
Ercc3, Mfsd1, Jpt2, Wdr55, Tm2d3, Lrrc4b, B4galt7, Fstl3, Ptgds, Sap130, Akip1, Krt24, Katnip, Tyw5, Brap, Rpa3, Lmbrd1, Cdnf, Chordc1, Wdr19, Rusf1, Tmem231, Rprd1a, Enoph1, Unc80,
Btg1, Ier3, Vps25, Cisd2, Spata17, Impa2, Gbe1, Mpv17l, Fxr2, Rpp38, Dusp19, Wapl, Pih1d2, Pan2, Rtraf, Dnal1, Zfp385a, Glb1, Xxylt1, Gtf3c2, Chaf1a, Dipk1a, Idh3a, Srsf3, Jpt1,
Elmod2, Csf2ra, Tmem140, Zfand2b, Sh2b3, Smn1, Numbl, Sqstm1, Fmn1, Zbtb7a, Focad, Thap1, Pde6d, Srp14, Cers1, Lrrc75b, Tal1, Neu1, Hsd3b7, Cdk5rap3, Tbrg4, Tgfbr3, Zfp36l1, Zfp706, Tas1r1,
Gnaq, Btn2a2, Ppm1a, Jade2, Mrps5, Ankzf1, Atp5mc2, Ctnnbip1, Elac2, Ifrd1, Maea, Ciart, Akap9, Acly, Ddx55, Otud6b, Pycr2, Megf9, Nedd4, Dbnl, Smim10l1, Nudt13, Alad, Timm13, Nicn1,
Pofut4, Ift80, Ddx31, Trps1, Xrra1, Rps7, Rpgrip1l, Gigyf2, Ccl2, Calr3, Adprs, Emc1, Psat1, Fam53a, Btf3, Zfp36l2, Ralgapa1, Sh3tc2, Dek, Zfp354c, Usp15, Pou2f1, Mmab, Rrp1, Zfp707,
Ulk2, Lyrm7, Zfp382, Mblac2, Mrpl21, Dgkd, Psmd2, Fscn2, Glmn, Tle1, Sgo1, Zfp128, Fnbp1l, Ptpn11, Mast2, Csnk2a2, Ccdc150, Hdac8, Cpm, Gramd4, Tp53inp2, Akirin2, Kdelr2, Atpsckmt, Clpb,
L1cam, Ppm1k, Vps51, Irf2bpl, Chd1l, Nsun5, Inka2, Fus, Rab21, Rev3l, Odad4, Nabp1, Elac1, Traf2, Pdcd6, Znf846, Haus3, Ssu72, Afg3l2, Col9a1, Zmynd8, Lrrfip2, Glra1, Nsa2, Tnpo1,
Dnmbp, Npc1, Prdm4, Usp30, Rtn2, Umps, Synj2bp, Mtmr12, Esd, Ints4, Hexd, Sirpb3, Cpsf7, Ints15, Mms19, Hbegf, Fastk, Akap10, Chp1, Gng7, Gorab, Leng9, Mapkap1, Rpl3l, Slc22a5,
Ppp1r9b, Wasl, Sh3bp1, Ggact, Ppip5k1, Dusp4, Ssrp1, Zkscan1, Nup210, Kif18b, Zfyve26, Dusp6, Ift43, Virma, Nmt2, Tgoln2, Creb5, Ddx39b, Alg3, Kif22, C1h11orf58, Cmtm5, Osgin2, Cplane1, Fancl,
Tent2, Slc35e2b, Eif3j, Pef1, Rab31, Znrf2, Lamtor3, Zscan12, Cog1, Prrg1, Abhd6, Mocos, Myef2, Slc25a14, Zdhhc1, Pacs1, Adgrl3, Ilrun, Smtnl1, Ccdc71, Glrx5, Hibch, Slc35b3, Depdc1, Cdc42bpb,
Insr, Gls2, Ppil2, Lmf2, Slc25a51, Phactr4, Actr10, Rassf3, Tsc2, Dazap2, Fdxacb1, Pitrm1, Syt9, Gpr146, Triobp, Wdr73, Rcan1, Necab2, Lrig3, Hscb, Ccdc34, Fktn, Med12l, Dolk, Eps15l1,
Twnk, Ift20, Tspan6, Pard3, Amph, Gmds, Heatr3, Cltc, Atg3, Rps26-ps13, Mecr, Ceacam20, Efhd2, Azi2, Tcf25, Smpd2, Med25, Rad50, Bambi, Ewsr1, Ids, Rer1, Rab36, Rasd1, Tbrg1,
Pars2, Nup133, Fkbp7, B3galt6, Dpy19l1, Slc25a19, Alkbh7, Lcmt1, Kif3c, Cep112, Dnajc18, Sarm1, C2h5orf22, Stard3nl, Mrpl39, Pde3a, Sdf2l1, Rufy3, Lig1, Fgf9, Rtl6, Aktip, Ern1, Camsap2, Poldip3,
Nav1, Enkd1, Prkag2, Styxl1, Mill1, Mei4, Zfp598, Arid1a, Foxo3, Taf13, Tbc1d15, Sh3kbp1, Mtrex, Ppp1cb, Kcnj12, Nufip1, Plekhg3, Iffo2, Iqce, Stk25, Dlc1, Hmgn2-ps4, Sts, Klf16, Creb3l2,
Phlda1, Atp5f1c, Uchl5, Hhex, Sntb2, Ints7, Zswim6, Isy1, Vezt, Pde7b, Rnf114, Gli2, Hectd3, Cep20, Adat1, Ccnk, Vgll3, Ap2a1, Ptov1, Cisd1, Dcun1d3, Gskip, Dtna, Fam234b, Miso1,
Smarcc2, Uqcc4, Esyt2, Pxylp1, Nrarp, Prss58, Zfp638, Vps36, Usp21, Gda, Ccz1, Zfp438, Catsperd, Nxf1, P3h4, Cxcr4, Lurap1, Nlk, Repin1, Cog7, Pfdn2, Ccdc13, Atxn3, Fam162a, Or2k2,
Cacybp, Atp7a, Unc50, Cdc23, Ccnd2, Ndufaf5, Padi6, Hnrnpk, Map3k3, Dhcr7, Rapgef6, Ndufaf2, Dynlt4, Agl, Actr8, Atl2, Pmpcb, Asf1a, Sel1l, Cox4i1, Dnajc5, Enc1, Tada3, Ntan1, Armc8,
Hras, Eef2k, Steep1, Tmem127, Snx6, Cntn6, Mrnip, Sdk2, Eipr1, Kcnab3, Abcd2, Osbpl8, Spatc1, Scarb2, Cog2, Lsm11, Usp3, Atic, Samm50, Zfp354a, Zfp839, Tmf1, Cyp2s1, Ksr1, Wnt7b,
Cdc42se1, Ctdsp1, Arpc2, Nr2f6, Olig2, Sobp, Brk1, Tbc1d9b, Dmwd, Lrr1, Ptpn23, Rhot2, Stxbp1, Irf1, Atf2, Nat10, Rbpjl, Col16a1, Esyt1, Ap1s2, Uqcrb, Nrxn2, Naa15, Exosc6, Ube2r2,
Ttc4, Gcc2, Chmp2b, Parn, Atp5f1e, Spata1, Nudt22, Nudt12, Cdon, Pde4d, Rhoh, Crebzf, Timp2, Them6, Wdr31, Tsr3, Tll1, Mvb12a, Rab22a, Slc7a11, Ift22, Efcab6, Tbc1d7, Pold2, Dnah17,
Dus1l, C1ql2, Cdc42se2-ps1, St8sia4, Myo9a, Or8k30b, Rps6ka4, Epdr1, Sema4g, Actl6a, Bcl2l13, Ywhae, Cdc27, Ndufa12, Mtf2, Ptbp1, Dnajc17, Bmp2k, Tctn1, Dok4, Shisa7, Slc7a1, Naga, Swt1, Mrto4,
Recql4, Fyco1, Map4k4, Lsm4, Mink1, LOC100912365, Crot, Rad51ap1, Prkaa2, Skic2, Deaf1, Cd320, Rps3, Pde8a, Gas1, Gse1, Arl2bp, Fam50a, Pkn1, Thop1, Pipox, Sec24c, Abcf2, Nr2c1, Zfp799,
Eef1b2, Cfap97, Cdkn3, Sh2d7, Pbk, Srek1, Smim26, Fbxo8, Mtss1, Naglu, Slc34a2, Spr, Fn3k, Mmd2, Eif4enif1, Dnajc3, L2hgdh, Ric8a, Cdpf1, Tgfbr3l, Dbt, B3gat1, Rprm, Ddx47, Tha1,
Secisbp2l, Cyfip2, Herpud2, Dlg5l15, Dnase1l1, Cntrl, Vps37b, Rps6ka5, Cx3cr1, Rras, Ppp3cc, Sec24b, Thra, Il6r, Foxd2, Slc2a6, Hpcal1

Transcription factor: Sox10 (SRY-box transcription factor 10)
